RNA polymerase I assembly
Mus musculus, Gene Ontology annotations

The aggregation, arrangement and bonding together of a set of components to form the eukaryotic RNA polymerase I complex.

Identifier: GO:1990113
Synonyms: DNA-directed RNA polymerase I complex assembly; RNA Polymerase I complex assembly
Parent terms: is a protein-containing complex assembly
Aspect: biological process
Evidence codes: IBA biological aspect of ancestor

Genes annotated directly (1):
- Pfdn5 (prefoldin 5): involved in, IBA
